Disease: inflammatory bowel disease 19
Species: Homo sapiens
Database: Alliance of Genome Resources disease annotations
Description: An inflammatory bowel disease that has material basis in variation in the chromosome region 5q33.1.
Identifier: DOID:0110890
Synonyms: IBD19; inflammatory bowel disease (Crohn disease) 19
Parent terms: is a monogenic disease; is a inflammatory bowel disease
Evidence codes: IAGP association of genotype and phenotype

Associated genes (1):
- IRGM (immunity related GTPase M): implicated, IAGP
